# brachydactyly type A1

Organism: Homo sapiens
Source: Alliance of Genome Resources disease annotations
Evidence codes: IAGP association of genotype and phenotype; IEA electronic annotation

A brachydactyly characterized by rudimentary or fused middle phalanges of all the digits and shortened proximal phalanges of the thumbs and big toes.

Associated genes (2):
- GDF5 (growth differentiation factor 5): implicated, IAGP PMID:20683927
- IHH (Indian hedgehog signaling molecule): implicated via orthology, IEA based on Ihh (Mmu) | implicated, IAGP PMID:11455389; IAGP PMID:25696018; IAGP PMID:12525541; 6 more

Further genes annotated to more specific terms (1):
BMPR1B

Identifier: DOID:0110964
Synonyms: BDA1; Farabee-Type Brachydactyly; SHORT STATURE WITH NONSPECIFIC SKELETAL ABNORMALITIES 2; SNSK2
Parent terms: is a brachydactyly; is a autosomal dominant disease; is a Short stature with nonspecific skeletal abnormalities
Child terms with annotated genes: brachydactyly type A1C (1); brachydactyly type A1D (1)
